Organism: Homo sapiens
Source: Harmonizome dataset CTD Gene-Disease Associations
Set type: disease
Association: gene-disease associations by manual literature curation
Measurement: association by literature curation

Genes (14):
- CDH23 (cadherin related 23)
- IL27RA (interleukin 27 receptor subunit alpha)
- IL4 (interleukin 4)
- ATR (ATR checkpoint kinase)
- OVGP1 (oviductal glycoprotein 1)
- CA1 (carbonic anhydrase 1)
- CA3 (carbonic anhydrase 3)
- MDM4 (MDM4 regulator of p53)
- ACAN (aggrecan)
- TICAM1 (TIR domain containing adaptor molecule 1)
- H3-4 (H3.4 histone, cluster member)
- HS3ST6 (heparan sulfate-glucosamine 3-sulfotransferase 6)
- PTPRZ1 (protein tyrosine phosphatase receptor type Z1)
- TMPRSS3 (transmembrane serine protease 3)

Gene set: Pneumoconiosis
An interstitial lung disease that is caused by the inhalation of dust. (Human Disease Ontology, DOID_10316)
Link: http://ctdbase.org/detail.go?type=disease&acc=MESH:D011009
